# PMC10920911__F4

Organism: Homo sapiens
Source: Harmonizome dataset PFOCR Pathway Figure Associations 2024
Set type: pathway
Association: protein-pathway associations extracted from figures in published literature
Measurement: association by literature curation

Lipid metabolic reprogramming on CRC (Pathway Figure Optical Character Recognition, )

Genes (7):
AGPAT4 CPT1A FAS IL1B LPA NLRP3 STAT3

Study: PMC10920911
Link: https://pfocr.wikipathways.org/figures/PMC10920911__F4.html
